# ARNT-22903824-MCF7-HUMAN

Organism: Homo sapiens
Source: Harmonizome dataset ChEA Transcription Factor Binding Site Profiles
Set type: transcription factor binding site profile
Association: gene-transcription factor binding site profile associations from low-throughput or high-throughput transcription factor functional studies
Measurement: association by data aggregation

Genes (987):
ZNF85, RTP5, PITPNC1, JUN, PHLDA1, BCL6, TNP1, TRIM55, SPATS2L, IRS1, ADGRG7, EGFR, SLC38A1, CHD2, TBC1D22A, RAB3B, CSNK1G3, HIF1AN, GRIK2, TES, PLA2G6, AXDND1, RAB37, CFAP161, RFX8,
SYK, TFAP2A, ZNF710, EML6, PTGDR, BRD7, DLG5, PCBP3, SUPT3H, EML4, EFEMP1, CRB2, VAC14, VWA5B1, ACOXL, RERG, GRIA2, PSG6, SLC30A1, ALPI, LIPC, MYO1B, BUB3, CCDC74A, FAM3D,
TRPS1, FANCC, PXDNL, GRIA4, ERCC6L2-AS1, AUTS2, POU2F3, FOXG1, OXSR1, ZBTB38, PAX1, SEMA3F, NUDT7, ABHD12B, SIPA1L3, FAM153CP, KRT5, CCDC170, IL6, MEAK7, ZNF674, KLHL4, UBC, MPDZ, PLAAT2,
KIAA1549, LIMA1, CARD14, EVL, ABCA4, MIR147A, FOXN4, ARL5B, WIPF1, SYPL1, CYP1B1, GFOD2, GPR45, SPG7, OR13H1, ZMYM2, COL18A1, SUSD1, FREM2, CACNG6, ATP11A, ENPP1, THUMPD2, EAPP, LITAF,
CDKAL1, GNG12, SI, DEGS1, GNA14, SLC39A11, RRAGC, TNS1, CRISP2, SNX25, GPD2, NRP1, ACTRT1, TNS3, ZNF184, SLC9A1, ELL, NPY5R, SHISA7, DYNC1LI1, GRHL1, LPIN1, PRKCH, DNAJB9, TFAP2C,
EEIG2, TAMM41, INSIG1, SPTBN1, ZCCHC8, OR4Q3, ABHD2, RECQL5, HECW2, PERP, RARA, TTC39B, CLEC14A, MACROD2, FAM53B, TBC1D8, USP25, LRATD2, CHURC1, GBE1, SLC37A3, FLVCR2, PPP1R2, RAI14, ARID2,
ITGA8, AMN1, SH2D4B, CXADR, POLR3GL, ZKSCAN1, IGSF3, ARHGAP5, MINDY4, RASSF8, XYLT1, TESK2, MYO16, TEAD1, CCNB1IP1, KRT18, MBP, CDYL2, SPINDOC, FAT2, AP4E1, GALNT10, STAU2, RGN, LMO7,
SLC35F3, P2RY2, PDPR, ALG10, WASL, PPP3CA, SLC27A2, TMEM161B, THADA, STPG1, KLHL25, BRWD1, IL1R2, MSX2, HTR7, NHS, SALL4, PADI3, RNF43, SYT10, PDE8B, NBEA, RNF150, SMAD6, PCLO,
STARD13, TNMD, FNDC3B, SLC12A5, KAT2B, BANP, MID1IP1, PRKAG2, A4GALT, ACKR3, CEP112, NR3C1, FBXO21, CMTM8, BTBD3, BCAS3, ATP9A, ZNF804B, GULP1, ARHGEF26, TBL1XR1, NUAK1, MYB, SPAG16, TOP1,
FXR1, FOXB1, FSCB, MSI2, TAX1BP1, C6orf141, TPRG1, COQ4, CHST11, RUNX2, KCNJ3, VAPA, NMT1, TLR8, CD180, LRP1B, MYL10, SPIRE1, NNT, RTL4, NOD1, CXCL12, ZNF2, PPP1R2C, YPEL2,
GPR26, PAX2, ARB2A, ANKRD29, UBE2G2, FRMD5, EBF1, NUP35, SHH, DCAF8L2, OR4H12P, GMPR, WDFY2, EPHA4, LYZL1, MAPKAP1, CHM, VIPR1, RAB4A, USP24, KIF5C, ONECUT1, STXBP6, LGR4, CNOT11,
RERGL, JDP2, TAOK1, ADAMTS9, ADGRF1, SSBP2, HCRTR2, FOS, SSTR4, IGHMBP2, PARD6B, AR, EHD4, SOS1, BMPR1B, DAB2, PARP4, SYNJ2, DEPTOR, TPCN1, COX6C, PNPLA7, SEC61B, PRDM15, NR4A2,
SNX29, CNTNAP4, TMEM45B, PTPRJ, TRIB2, FIGN, C6orf132, ARGLU1, TP63, MAP3K7, TRIO, LRRC4C, XRN2, GABRB3, IRF2BP2, FGD2, NAXD, MS4A7, VMP1, CHN2, MIR146A, MKX, CDX2, SLCO4C1, PROK2,
SIDT1, KPNA1, FILIP1L, TENM2, ST8SIA4, TBCC, TCF7L2, TRIM37, EIF3H, RAB5C, TLE1, PITPNM2, BEND5, OTULINL, AKR1B1, SHB, ALDH1A3, GRM4, MESP1, ZNRF1, RGS10, NECTIN1, TTLL7, DIPK1C, CYP4F29P,
SORBS3, RMI2, LHFPL2, DSCAM, PSAT1, GPATCH2, TEKT5, ELAC2, SIM1, PIEZO2, ABHD17C, EYS, IRGM, SLC1A2, SLC25A29, CCNJL, MCHR1, SLC1A3, SRPK2, IQCH, FBP1, DNM1P46, GRB14, PDXK, USP3,
SLC38A2, ADD2, NPBWR2, SALL1, PDE9A, WIZ, BCL2, BCORL1, GDF15, TCEANC, SFI1, DNPEP, GPX3, SYT12, CST5, OSR1, LRIG3, FSIP1, PGS1, GRHL2, SLC24A3, KLF12, WDFY4, DNMT3L, IMMP2L,
EXT2, FN1, EPC1, ICOSLG, SLC3A1, C16orf82, NTN4, PTPN21, EEIG1, STC2, MFSD1, DCAF7, ATP8B4, SLC25A17, PLPP7, CTPS2, SOX2-OT, UBE3A, KSR1, PRIMA1, CP, HEY2, WLS, RAB10, HLCS,
CELSR1, ELF4, CYP4B1, FMN2, ARFIP1, KCNB2, MRPS9, ZNF302, TSHZ2, TNC, KRT81, SPAG17, KRR1, CCND1, IL1RAPL1, GNLY, MPHOSPH6, DLG2, NHSL1, DNAJC1, HS3ST4, RND3, FOXN3, SLC44A1, SUGT1P1,
AWAT1, ROBO1, ASB2, CDKN2B-AS1, PRRC2B, L3MBTL3, ZC3H7A, POM121L1P, ARSG, TCF25, PVT1, ATP6V1G3, DIRC3, FER1L6, LRFN5, PDZRN3, SH3RF2, TSKU, MIR138-1, SUGCT, KNTC1, CFAP418, EGFEM1P, GAPVD1, MLPH,
EPAS1, CDC42SE1, BMF, FBXO33, FAXDC2, C12orf42, BLTP3A, CPXM2, ARHGEF10, WFDC10B, RNGTT, APBB2, KCNK2, LRRC69, KLHL36, SOCS2, NALF1, DPY19L1, MREG, MED13L, FZD1, RNF182, TSPEAR, TAFA2, BMP7,
SUPT16H, BCOR, FAM120B, NFRKB, DHCR7, CNBD1, CLSTN2, ATP1B1, MIAT, ATXN7L1, HK1, SLC7A5, LINC02694, NRCAM, CBFA2T3, DNAJB6, COX7A2L, CRISPLD2, RRS1, CYP1A2, SFTA1P, SOD3, SORL1, GPAT4, ATP4B,
ZNF608, NIN, TUFT1, BACE2, SEMA3B, SAMD12, HIF3A, NCCRP1, DCLK1, IPCEF1, LAMB1, ADAMTS15, TRAM1, MCEE, PLEC, LYST, EDC3, HS6ST3, BPIFA4P, MRPS28, DST, LYZL2, PLEKHF1, LEO1, SPRING1,
TBXAS1, TMEM120B, TBX3, TRIQK, NEUROG2, ANO1, TLE3, POU2AF1, TLN2, KATNIP, ZNF580, MCHR2, HES1, YEATS2, FOSL2, TLE4, LDLRAD1, PRUNE2, N4BP3, CEMIP2, ZNF662, FRMD4A, PKN2, RARRES1, OSCP1,
SPHKAP, CEMIP, WWP1, GSTM5, C12orf75, RPL3, SRGAP1, PIK3R1, KCNU1, PISD, LINC00593, CT62, PRLR, KCNC2, ARPC2, TRAM1L1, DDIT4, PIP5KL1, FAM47C, CEACAM6, PA2G4P4, LYPD6B, POU3F4, SNX12, SERPINA5,
FAM174B, KIZ, DUSP4, BARX1, MB, EDIL3, ASB7, PAK2, CPEB4, FBLN2, GLDN, LIN7A, AGO3, ST3GAL1, MDM4, IKZF3, NDUFAF6, TXNRD1, NSUN6, NFE2L1, JARID2, ZCWPW2, SHC4, C8orf34, ESR1,
POGLUT3, KLHDC4, ROBO2, SLC16A7, PIK3C2G, CHRM1, PRELID2, MAP4K3, SEMA3C, SULF2, HEY1, PPP2R5C, ABLIM3, RASGRF2, DLL1, MEF2A, TRAFD1, NINL, SLC17A5, E2F6, ODAD2, CALM2, CD7, NACA2, BOD1,
ITPK1, RABGAP1L, MAP10, ZFHX3, FRAT1, C4orf33, HDGFL3, PARN, NECTIN3, LYPD5, RAD23B, NRXN1, FOXP1, CCDC70, LDLRAD3, RBPJ, SV2B, LINC00589, ID4, FAM151B, THRB, ELF3, HAAO, CUX1, OSBPL11,
PHACTR1, SPDEF, NAIF1, BMS1P18, ATP8A2, TMEM229B, STRIP2, VOPP1, ANKRD13C, KLF4, NRSN1, IQSEC2, DIP2B, DHRS2, KLHL13, AREG, CACNA1D, PPARG, RPTOR, KCNV1, LINC01550, RAPGEF1, MIR802, CTDP1, ODC1,
MAX, PREX1, LINC02860, PTPRK, FZD10, FHIT, LYPLAL1, MRTFB, KCNF1, MYOD1, INPP5F, ERCC6, FBXW7, OR7E156P, SLC4A3, LRP5, SUMO1P1, PTBP2, PCGEM1, FAAH2, LEF1, P2RY6, XIAP, CCDC185, SLC5A6,
COL26A1, RPRM, DNAH5, RFC3, GSTP1, TTC23L, RGS6, TSNARE1, CALR3, FGD5, SGPP1, LSM3, IQCJ, OR5K1, IL6R, SLC9A7, UMODL1, PAK1, FGF3, NCOA2, C1QTNF9B, CDKL4, AGR3, RBM5, DOK5,
RIN2, MFSD6, SHROOM3, S100A4, KRT31, NECAB1, HMHB1, MIR99AHG, TMEM150C, PAX5, TMTC2, KCMF1, ADAM12, AOPEP, HTR1E, FOXL1, DNM3, DDR2, NYAP2, ENTPD3, DRD1, NAALADL2, PEDS1, GPRC5C, MIR548A3,
ZNF548, CIBAR2, MIR21, EMX1, SAP30L, IL16, PPP1R26, PTPN1, MB21D2, NRIP1, AHI1, DNAJC5B, INSC, NCKAP5, PCDH18, MPRIP, SRSF6, SLC44A2, SPTSSB, PLEKHA7, WFDC1, SIPA1L2, CDK6, CDH4, CDH12,
PUS10, GLRA4, THOC2, ARHGAP24, FTO, ZWINT, PIK3C2B, MAP3K9, FAM167A-AS1, JMY, DSCR8, SNTG1, MIR135A2, OGDH, ADAMTSL3, FLRT2, EFNA5, CDH6, SLC1A7, CCR7, IL1RAPL2, PPP2R3C, BMPR2, IRF2BPL, SPIDR,
NFE2L2, VPS13D, VSTM2A, ASCC2, TXN2, WDSUB1, KCNK9, COTL1, NFX1, LCOR, KCNJ6, ARHGAP21, DISC1, SOX6, ANKRD40CL, GSE1, CNR1, CNTNAP5, TENM4, LEPR, METAP1D, RIPOR2, RBM20, WNT9A, ODAM,
MAGEB2, C5orf22, PHF20L1, PTPRN2, P3H4, TMEM165, MRPS22, PADI1, DNMBP, TFF1, DUSP16, SQOR, PLEK2, MRO, FAM81B, OR6B3, TRH, GLG1, ADGRL2, PABPC3, MCM4, GGTLC1, PRPS1, MYOF, WWC1,
MIR24-2, CLMN, ALDH1L1, ADAMTS17, AHDC1, CEP295, KCNE2, TMEM123, INHBB, MYLK3, PSPC1, IGFBP5, BZW2, ALS2CL, ARL4C, TGFB2, RIPOR3, BASP1, RFLNA, RAB9BP1, ZPLD1, FBXO31, TTC3, SSTR1, CITED2,
SPIRE2, RAI1, GP2, PRDM1, ASAP1, TTC8, RCC2, ANO4, IGF1R, F8A1, CTNNA1, TET2, SPMIP3, NOVA1, HDAC5, MIR181A1, OBSL1, NBPF1, CABLES1, TGFBI, RUNX1, ADK, RAB3GAP2, CDK15, FMN1,
HBS1L, CYP1A1, NPEPPS, CD99L2, FBXW8, HEBP1, TENT5A, ALDH3B2, TMEM97, SBK2, NEDD9, SLC16A14, CBX5, EFR3B, CPEB2, GPC6, PYGL, SARNP, SIGLEC15, POC1B, PHF14, PFDN1, UACA, EDN1, ITGB6,
SNAR-E, MEIS1, OR8S1, PLAC1, SLCO2A1, MYO3B, KRT33A, DICER1, NCOA3, GPAT3, TTC39A, FAM107B, SESN1, ATP10B, MYO18B, SYCP2, ZNF516, ATXN1, EYA2, NR2F2, ERC2, GALNTL6, CWH43, LINC02913, BMERB1,
SPARC, DOK6, FAM178B, HSF2BP, KAT6B, ABCC5, ASS1, ABCC4, AGBL1, NTRK3, KCTD8, FGFR2

Study: PMID:22903824
